Gene list: MP_INCREASED_CIRCULATING_TYPE_I_COLLAGEN_C_TERMINAL_TELOPEPTIDE_LEVEL
Species: Mus musculus
Database: MSigDB 2026.2.Mm, Mammalian Phenotype Ontology
Description: greater than the normal amount of type I collagen C-terminal telopeptide (CTX) in the blood circulation; beta-CTX is released into the bloodstream during bone resorption and serves as a specific marker for the degradation of mature type I collagen; elevated serum levels of beta-CTX indicate increased bone resorption
Exact source: MP:0031074

Members (5):
- Ciita (class II transactivator)
- Gnptab (N-acetylglucosamine-1-phosphate transferase, alpha and beta subunits)
- Itln1 (intelectin 1 (galactofuranose binding))
- Mchr1 (melanin-concentrating hormone receptor 1)
- Notch2 (notch 2)
